ZNF382 (zinc finger protein 382)
Homo sapiens, DoRothEA, low-confidence levels D and E

Confidence scale: A (highest, curated) to E (lowest, predicted from motifs or co-expression)

Confidence D, negative mode of regulation (10):
- CDK6 (cyclin dependent kinase 6)
- HMGA2 (high mobility group AT-hook 2)
- ID1 (inhibitor of DNA binding 1)
- IKBKE (inhibitor of nuclear factor kappa B kinase subunit epsilon)
- JUN (Jun proto-oncogene, AP-1 transcription factor subunit)
- MITF (melanocyte inducing transcription factor)
- MYC (MYC proto-oncogene, bHLH transcription factor)
- NFKB1 (nuclear factor kappa B subunit 1)
- STAT3 (signal transducer and activator of transcription 3)
- STAT5B (signal transducer and activator of transcription 5B)
